Organism: Homo sapiens
Source: Enrichr library DisGeNET
Set type: genes associated with a disease
Resource: https://www.disgenet.org

Genes (9):
EGFR FOXO1 MAP2K7 MAPK8IP2 PAX3 PCLAF SIRT1 SIRT2 TP53

Set: Childhood Soft Tissue Sarcoma
